FLYWCH1 (FLYWCH-type zinc finger 1)
Homo sapiens, ChEA3 tissue library, upper GI

Content: genes co-expressed with the factor in samples of this tissue

Co-expressed genes (300):
NAPSA, CASQ2, ABHD16B, HNRNPUL2-BSCL2, KRT18P57, ESRRA, LDHAL6FP, RP11-360D2.2, CCDC85A, RP11-958N24.1, S100A1, RPS23P7, RP11-5A19.5, HLA-W, MROH1, CLUH, AC114812.5, CLEC16A, ANKRD30BL, CNOT12, PKD1P1, SPACA4, PLXNB3, NUMA1, LDHD,
USP35, PIEZO1, ABR, ELOA3P, KLK3, CC2D1A, RP11-927P21.7, ACADS, ABCA2, TNRC18, PRELID1P3, GULOP, RP11-346C16.2, TRAPPC10, PCDHGB9P, MAF1, LOC440461, DGKQ, CROCC, RP11-43P8.2, CTD-2012J19.1, HMGN2P15, KIFC2, TFAP2E, HNRNPCP8,
LRIG1, PKD1, RP11-255H23.5, CDCA4P4, PRB2, LAG3, RP11-424M22.1, WFDC13, H3-4, NFKBIB, MICAL3, NLRC5, RBM17P4, GAK, AJM1, CCNJP2, RP11-144C15.1, ZZEF1, RP4-612B15.2, PPP1R16A, LCN6, C17orf100, HIP1R, DDI1, ARHGEF10L,
CACNA2D3, FBXW5, RAB37, ACSS2, BICDL2, CCDC88C, NRARP, RP11-974F13.5, FRMD8, RP5-1061H20.3, UGT1A9, SLC25A6P3, CAPN15, RP11-578F21.10, TUBGCP6, HSPG2, AC017028.1, TNFRSF14, SLC26A6, GAS6, DNAJB3P, ZNF219, OR2A13P, JAG2, ZBTB7A,
ZNRF2, ABCA6, HSPD1P1, ACADVL, RPL10AP1, ABCC1, C19orf25, WNK2, KIF1C, AMN, KCNQ4, TUBAL3, UBE2FP1, TMEM129, NUTM2HP, RAB11FIP1P1, NEU4, HTATSF1P2, SMTN, CHKB, SNX18P9, PLIN4, EPN1, SHROOM3, PLCH1,
RP11-17P16.2, RP11-1007J8.1, ZXDC, AC005838.2, RP11-497H16.5, AC093162.5, GPR75-ASB3, VPS51, LIAT1, DDTP1, EIF4HP2, HR, PTCHD3P2, HSPB8, RP3-355L5.3, PHRF1, RP11-823P9.3, YBEY, ZNF416, RP11-666F17.2, CA7, AC129492.1, KRT18P15, TACC2, NAPRT,
THEM6, RP11-314N13.10, ANGPTL8, TMEM52, RP5-862P8.2, FGFR3, GPT, CTDP1, VIPR1, RP11-417J1.3, NUAK2, FKBP1AP2, MYL6BP1, AK3P5, PLXNB1, TMEM238, NPM1P29, LRP10, CEP170B, CDX1, ETNPPL, NUTM2G, INTS1, PRSS37, TMEM259,
EPS8L3, CSNK1G2P1, RP11-795J1.2, MIB2, PXDC1, TNIP2, AP000436.4, MYO1D, TNXB, GSN, RP11-1212A22.1, MST1R, KCNA6, ELOA2, RHOB, RXFP4, GRIN1, TRIM11, CYP11A1, RP11-77K12.1, ANAPC10P1, EPPK1, CH17-472G23.4, RP11-382D8.3, DES,
CTC-344H19.6, SMG1P2, ZNF883, CTD-2547E10.3, RP11-417N10.5, SOWAHA, RP11-730B22.1, SDHDP2, NRSN1, RP11-354B3.1, WNT5B, DUSP8P2, MAP3K10, RP11-472I20.6, NUP58, UGT1A4, LIMK2, CPSF1, RP11-578F21.6, DOK1, ADH1B, NOTCH1, TMEM72, TEKTIP1, RP11-434H6.2,
ATP2A3, TRPM5, CDC42EP3P1, RP11-47A17.2, PVRIG2P, RBMXL3, RP11-451H23.1, SNX18P1Y, GAL3ST2, FLNC, TYRO3P, NXPE1, SLC6A7, DDX43P2, SPMAP2L, UQCRFS1P2, PSG11, PRB1, MTCO3P2, AC104073.1, CFD, ZNF965P, BEND7, PNPLA7, RP11-512G4.1,
FOXB1, RP11-141C7.3, RPSAP66, ZCCHC2, RPS3P2, YR211F11.2, HIRAP1, RP11-697N18.2, ANO7, AC024060.1, RP11-573M3.3, CTB-159G17.3, KB-1247B1.1, BAIAP2L2, RNPEPL1, ARHGEF16, ITGA7, NXPE4, ALG1L8P, ZBTB45, KCNMA1, PCDH8P1, FBXL19, PCMTD1P7, ITIH3,
URAD, PYGB, HSD11B2, RP11-296E7.1, CDC42BPB, CEACAM16, TOM1L2, HLF, RP11-382N13.3, OPLAH, CCDC92B, SATB2, TBKBP1, PROB1, FOXD2, FOXE3, KCNV2, MYO9B, GUSBP8, SP8, RP11-131J4.12, ADAMTSL2, LLGL2, AC092798.2, EIF2B2
